Organism: Xenopus tropicalis
Source: Gene Ontology annotations
Aspect: biological process
Evidence codes: IEA electronic annotation

Genes annotated directly (1):
- abat (4-aminobutyrate aminotransferase): acts upstream of or within, IEA

GO term: obsolete GABA metabolic process
OBSOLETE. The chemical reactions and pathways involving gamma-aminobutyric acid (GABA, 4-aminobutyrate), an amino acid which acts as a neurotransmitter in some organisms.
Identifier: GO:0009448
Synonyms: 4-aminobutanoate metabolic process; 4-aminobutanoate metabolism; 4-aminobutyrate metabolic process; 4-aminobutyrate metabolism; GABA metabolism; gamma-aminobutyric acid metabolic process
